# Bipolar Disorder

Organism: Homo sapiens
Source: Comparative Toxicogenomics Database

Marker or mechanism genes (71):
- RELN (reelin): PMID 11126396, 14708030, 15560956
- GSK3A (glycogen synthase kinase 3 alpha): PMID 20357757
- CPLX1 (complexin 1): PMID 14708030
- TAC1 (tachykinin precursor 1): PMID 15845098
- PDE4B (phosphodiesterase 4B): PMID 18394866
- CACNA1C (calcium voltage-gated channel subunit alpha1 C): PMID 18711365, 21926972, 21926974, 31043756
- STARD9 (StAR related lipid transfer domain containing 9): PMID 31043756
- NR3C1 (nuclear receptor subfamily 3 group C member 1): PMID 14708030
- SSBP2 (single stranded DNA binding protein 2): PMID 31043756
- NTNG2 (netrin G2): PMID 17507910
- TENM4 (teneurin transmembrane protein 4): PMID 21926972
- POMC (proopiomelanocortin): PMID 2843795, 9664777
- SHANK2 (SH3 and multiple ankyrin repeat domains 2): PMID 31043756
- NDUFV2 (NADH:ubiquinone oxidoreductase core subunit V2): PMID 19135101
- LMAN2L (lectin, mannose binding 2 like): PMID 31043756
- NTNG1 (netrin G1): PMID 17507910
- GRIK2 (glutamate ionotropic receptor kainate type subunit 2): PMID 18332879
- TRPC3 (transient receptor potential cation channel subfamily C member 3): PMID 23602965
- FADS2 (fatty acid desaturase 2): PMID 31043756
- COMT (catechol-O-methyltransferase): PMID 11772685
- AKR1C4 (aldo-keto reductase family 1 member C4): PMID 21570127
- TRPM2 (transient receptor potential cation channel subfamily M member 2): PMID 23602965
- GSK3B (glycogen synthase kinase 3 beta): PMID 20357757
- CACNA1D (calcium voltage-gated channel subunit alpha1 D): PMID 28194001
- SRPK2 (SRSF protein kinase 2): PMID 31043756
- DIXDC1 (DIX domain containing 1): PMID 27752079
- THSD7A (thrombospondin type 1 domain containing 7A): PMID 31043756
- NCAN (neurocan): PMID 31043756
- CD47 (CD47 molecule): PMID 31043756
- HDAC5 (histone deacetylase 5): PMID 31043756
- TSHB (thyroid stimulating hormone subunit beta): PMID 6455462
- GAD2 (glutamate decarboxylase 2): PMID 15560956
- SLC6A4 (solute carrier family 6 member 4): PMID 11772685, 16395126
- ADD3 (adducin 3): PMID 31043756
- ANK3 (ankyrin 3): PMID 18711365, 21926974, 31043756
- FSTL5 (follistatin like 5): PMID 31043756
- SCN2A (sodium voltage-gated channel alpha subunit 2): PMID 31043756
- RPS6KA2 (ribosomal protein S6 kinase A2): PMID 31043756
- DRD5 (dopamine receptor D5): PMID 14708030
- AKAP11 (A-kinase anchoring protein 11): PMID 35410376
- GRK3 (G protein-coupled receptor kinase 3): PMID 12808434
- RIMS1 (regulating synaptic membrane exocytosis 1): PMID 31043756
- GRIN2A (glutamate ionotropic receptor NMDA type subunit 2A): PMID 31043756
- GAD1 (glutamate decarboxylase 1): PMID 15560956
- TRANK1 (tetratricopeptide repeat and ankyrin repeat containing 1): PMID 31043756
- S100B (S100 calcium binding protein B): PMID 15581912, 16476148
- SERPINA1 (serpin family A member 1): PMID 17659342
- POU3F2 (POU class 3 homeobox 2): PMID 31043756
- NTRK1 (neurotrophic receptor tyrosine kinase 1): PMID 14708030
- SLC5A3 (solute carrier family 5 member 3): PMID 16420717
- ADCY2 (adenylate cyclase 2): PMID 31043756
- HTR2A (5-hydroxytryptamine receptor 2A): PMID 14708030
- PLEKHO1 (pleckstrin homology domain containing O1): PMID 31043756
- INS (insulin): PMID 5506046
- MRPS33 (mitochondrial ribosomal protein S33): PMID 31043756
- ZCCHC2 (zinc finger CCHC-type containing 2): PMID 31043756
- STK4 (serine/threonine kinase 4): PMID 31043756
- ZNF592 (zinc finger protein 592): PMID 31043756
- PACS1 (phosphofurin acidic cluster sorting protein 1): PMID 31043756
- DRD1 (dopamine receptor D1): PMID 19153942
- ITIH1 (inter-alpha-trypsin inhibitor heavy chain 1): PMID 31043756
- TACR1 (tachykinin receptor 1): PMID 19204064
- BDNF (brain derived neurotrophic factor): PMID 14708030, 19018715
- PC (pyruvate carboxylase): PMID 31043756
- BHLHE40 (basic helix-loop-helix family member e40): PMID 25395965
- CPLX2 (complexin 2): PMID 14708030
- SNAP25 (synaptosome associated protein 25): PMID 14708030
- NTRK2 (neurotrophic receptor tyrosine kinase 2): PMID 19018715
- MTHFR (methylenetetrahydrofolate reductase): PMID 17074966
- PVALB (parvalbumin): PMID 14708030
- SP4 (Sp4 transcription factor): PMID 19401786

Identifier: MESH:D001714
